microRNA set: NONHSAG034424
Species: Homo sapiens
Database: miEAA, NPInter mature

microRNAs (3):
hsa-miR-369-3p, hsa-miR-1224-3p, hsa-miR-129-5p
